# RS domain binding

Organism: Gallus gallus
Source: Gene Ontology annotations
Aspect: molecular function
Evidence codes: IEA electronic annotation

Binding to an RS domain of a protein; RS domains are usually highly phosphorylated and characterized by the presence of arginine (R)/serine (S) dipeptides. The RS domain promotes protein-protein interactions and directs subcellular localization and, in certain situations, nucleocytoplasmic shuttling of individual SR proteins. They also play a role in splicing.

Genes annotated directly: enables, IEA (4):
RBM23, SRSF1, SRSF5, U2AF1

Identifier: GO:0050733
Parent terms: is a protein domain specific binding
